GO term: RNA N6-methyladenosine methyltransferase complex
Species: Macaca mulatta
Database: Gene Ontology annotations
Description: A RNA methyltransferase complex that catalyzes the post-transcriptional methylation of adenosine to form N6-methyladenosine (m6A). In budding yeast, the MIS complex consists of Mum2p, Ime4p and Slz1p. In vertebrates, the complex consists of METTL3, METTL14 and associated components WTAP, ZC3H13, VIRMA, CBLL1/HAKAI and in some cases of RBM15 (RBM15 or RBM15B).
Identifier: GO:0036396
Synonyms: Mum2, Ime4, and Slz1 complex; WMM complex
Parent terms: is a methyltransferase complex
Aspect: cellular component
Evidence codes: IBA biological aspect of ancestor; IEA electronic annotation

Genes annotated directly (5):
- VIRMA (vir like m6A methyltransferase associated): part of, IBA; IEA | colocalizes with, IEA
- METTL14 (methyltransferase 14, N6-adenosine-methyltransferase non-catalytic subunit): part of, IEA; IBA
- ZC3H13 (zinc finger CCCH-type containing 13): part of, IBA
- WTAP (WT1 associated protein): part of, IBA; IEA
- METTL3 (methyltransferase 3, N6-adenosine-methyltransferase complex catalytic subunit): part of, IBA; IEA

Genes annotated directly: part of, IEA (6):
CBLL1, METTL4, METTL5, RBM15, RBM15B, TRMT112
